Gene list: presynaptic membrane
Species: Homo sapiens
Database: Harmonizome dataset COMPARTMENTS Text-mining Protein Localization Evidence Scores
Description: A specialized area of membrane of the axon terminal that faces the plasma membrane of the neuron or muscle fiber with which the axon terminal establishes a synaptic junction; many synaptic junctions exhibit structural presynaptic characteristics, such as conical, electron-dense internal protrusions, that distinguish it from the remainder of the axon plasma membrane. (Gene Ontology, GO_0042734)
Set type: cellular component
Association: protein-cellular component associations from automated text-mining of biomedical literature
Measurement: association by text-mining

Genes (133):
VAPA, STX1A, BSN, NSF, SYP, UNC13A, RAB3A, VAMP2, ERC2, SYN1, RNASE13, SYT1, STXBP1, GAP43, SNAP23, RIMS1, NRXN1, TRIM9, GPR37, LIN7C, ACHE, ERC1, UNC13B, PLA2G1B, PRRT2,
DNAJC5, NAPA, NRGN, GPR162, SRCIN1, PCLO, APBA2, UNC13C, CACNA1A, IGKV1-17, BCHE, NDUFB11, SH3GL2, DNAH8, COLQ, CACNA1B, CNR1, BLOC1S6, SLC6A4, PRSS12, GPM6A, STX4, MARCHF7, SLC6A1, GRM1,
SLC18A2, ADAM23, CA4, PRNP, PICK1, UNC119, SYN3, RIMS2, ADAM28, STX5, KIF3A, CHRNA4, NAPG, SNPH, KCNAB1, KCNQ5, RRAS2, NXN, ADAM22, SCAMP2, GRM5, PCLAF, GRM2, SHPK, CHRNE,
ANO2, KCNA1, MUSK, CHAT, GUK1, CALM3, SLC6A2, CALM2, CALM1, MAGI2, NDUFB9, CABP1, ASIC2, NPS, LGI1, RAB3C, STON2, PACSIN1, DNM1, MGAM, HTR2C, STX1B, KIF5A, AP1M2, CA1,
AP2M1, CALU, SPTBN4, HEXA, SPTA1, NRTN, SLC1A3, SLC1A1, APLP1, EHMT1, TH, SV2B, CPLX1, HSF2, TARP, KCNMA1, MLYCD, SLC18A3, SEPTIN6, GRM7, TAC1, STXBP3, NLGN1, ASIC1, PRIMA1,
CNTN5, SYN2, TNR, SNAP25, SNAPIN, USE1, GRIN2A, GRM4
